Phenotype: Pendular nystagmus
Species: Homo sapiens
Database: Human Phenotype Ontology gene annotations
Description: Rhythmic, involuntary sinusoidal oscillations of one or both eyes. The waveform of pendular nystagmus may occur in any direction.
Identifier: HP:0012043
Parent terms: is a Nystagmus
Child terms with annotated genes: Horizontal pendular nystagmus (9); Spasmus nutans (1); Seesaw nystagmus (5)

Genes with this phenotype in their diseases (35):
- AIPL1 (AIP like 1 HSP90 co-chaperone): Leber congenital amaurosis 4 (OMIM:604393)
- ATF6 (activating transcription factor 6): Achromatopsia (ORPHA:49382, very frequent)
- ATOH7 (atonal bHLH transcription factor 7): persistent hyperplastic primary vitreous, autosomal recessive (OMIM:221900)
- BLOC1S3 (biogenesis of lysosomal organelles complex 1 subunit 3): Hermansky-Pudlak syndrome 8 (OMIM:614077, 5/6)
- CARS1 (cysteinyl-tRNA synthetase 1): microcephaly, developmental delay, and brittle hair syndrome (OMIM:618891, 1/4)
- CNGA3 (cyclic nucleotide gated channel subunit alpha 3): Achromatopsia (ORPHA:49382, very frequent); achromatopsia 2 (OMIM:216900, 4/16)
- CNGB3 (cyclic nucleotide gated channel subunit beta 3): Achromatopsia (ORPHA:49382, very frequent)
- CNNM4 (cyclin and CBS domain divalent metal cation transport mediator 4): Jalili syndrome (OMIM:217080, 2/6)
- CRX (cone-rod homeobox): Leber congenital amaurosis 7 (OMIM:613829)
- DAGLA (diacylglycerol lipase alpha): benign paroxysmal tonic upgaze of childhood with ataxia (OMIM:168885, 1/1)
- DLAT (dihydrolipoamide S-acetyltransferase): pyruvate dehydrogenase E2 deficiency (OMIM:245348, 1/2)
- DNMBP (dynamin binding protein): cataract 48 (OMIM:618415, 2/12)
- FRMD7 (FERM domain containing 7): nystagmus 1, congenital, X-linked (OMIM:310700)
- GFAP (glial fibrillary acidic protein): Alexander disease (OMIM:203450, 1/1)
- GNAT2 (G protein subunit alpha transducin 2): Achromatopsia (ORPHA:49382, very frequent)
- HMGB3 (high mobility group box 3): X-linked colobomatous microphthalmia-microcephaly-intellectual disability-short stature syndrome (OMIM:300915, 1/1)
- NT5C2 (5'-nucleotidase, cytosolic II): Autosomal recessive spastic paraplegia type 45 (ORPHA:320396, frequent)
- NUP62 (nucleoporin 62): familial infantile bilateral striatal necrosis (OMIM:271930)
- OPN1LW (opsin 1, long wave sensitive): blue cone monochromacy (OMIM:303700)
- OPN1MW (opsin 1, medium wave sensitive): blue cone monochromacy (OMIM:303700)
- OPN1SW (opsin 1, short wave sensitive): Tritanopia (ORPHA:88629, occasional)
- PDE6C (phosphodiesterase 6C): Achromatopsia (ORPHA:49382, very frequent)
- PDE6H (phosphodiesterase 6H): Achromatopsia (ORPHA:49382, very frequent)
- PEX2 (peroxisomal biogenesis factor 2): peroxisome biogenesis disorder 5A (Zellweger) (OMIM:614866, 1/4)
- PLA2G6 (phospholipase A2 group VI): PLA2G6-related neurodegeneration, infantile-onset (ORPHA:35069, occasional)
- PLP1 (proteolipid protein 1): Pelizaeus-Merzbacher disease, connatal form (ORPHA:280210, frequent)
- PPOX (protoporphyrinogen oxidase): variegate porphyria, childhood-onset (OMIM:620483, 1/1)
- RARS1 (arginyl-tRNA synthetase 1): leukodystrophy, hypomyelinating, 9 (OMIM:616140, 1/4)
- RPGR (retinitis pigmentosa GTPase regulator): Achromatopsia (ORPHA:49382, very frequent)
- RPGRIP1 (RPGR interacting protein 1): Leber congenital amaurosis 6 (OMIM:613826)
- SDHD (succinate dehydrogenase complex subunit D): Mitochondrial Complex II Deficiency Nuclear Type 3 (OMIM:619167, 1/1)
- TBL1XR1 (TBL1X/Y related 1): Pierpont syndrome (OMIM:602342); Pierpont syndrome (ORPHA:487825, occasional)
- TENM3 (teneurin transmembrane protein 3): microphthalmia, isolated, with coloboma 9 (OMIM:615145)
- TMEM106B (transmembrane protein 106B): leukodystrophy, hypomyelinating, 16 (OMIM:617964, 1/4)
- TMEM63A (transmembrane protein 63A): leukodystrophy, hypomyelinating, 19, transient infantile (OMIM:618688, 4/4)

Further genes annotated to more specific terms (11):
- ADAR (adenosine deaminase RNA specific)
- ARHGEF2 (Rho/Rac guanine nucleotide exchange factor 2)
- ATP1A2 (ATPase Na+/K+ transporting subunit alpha 2)
- CACNA1A (calcium voltage-gated channel subunit alpha1 A)
- CLTCL1 (clathrin heavy chain like 1)
- IFT140 (intraflagellar transport 140)
- LRP5 (LDL receptor related protein 5)
- MT-ATP6 (mitochondrially encoded ATP synthase 6)
- NUP54 (nucleoporin 54)
- PRRT2 (proline rich transmembrane protein 2)
- SCN1A (sodium voltage-gated channel alpha subunit 1)
